regulation of vacuole fusion, non-autophagic (GO:0032889)
Saccharomyces cerevisiae, YeastEnrichr library GO Biological Process 2018

Set type: genes annotated to a Gene Ontology biological process

Genes (14):
- PEP3 (tethering complex subunit PEP3)
- VAM6 (Vam6p)
- ENO2 (phosphopyruvate hydratase ENO2)
- ENV7 (putative serine/threonine protein kinase ENV7)
- RHO1 (Rho family GTPase RHO1)
- VPS41 (Vps41p)
- PEP5 (tethering complex subunit PEP5)
- ENO1 (phosphopyruvate hydratase ENO1)
- YPT7 (Rab family GTPase YPT7)
- VPS16 (tethering complex subunit VPS16)
- GYP7 (GTPase-activating protein GYP7)
- VPS33 (tethering complex ATP-binding subunit VPS33)
- CDC42 (Rho family GTPase CDC42)
- RDI1 (Rdi1p)
